Organism: Homo sapiens
Source: Harmonizome dataset DisGeNET Gene-Phenotype Associations
Set type: phenotype
Association: gene-phenotype associations curated from genetic association studies
Measurement: genetic association by data aggregation from genome-wide association and other genetic association studies

Genes (16):
- AGRN (agrin)
- ATXN1 (ataxin 1)
- CDK13 (cyclin dependent kinase 13)
- CHAT (choline O-acetyltransferase)
- COL13A1 (collagen type XIII alpha 1 chain)
- MYO9A (myosin IXA)
- NGLY1 (N-glycanase 1)
- PNKD (PNKD metallo-beta-lactamase domain containing)
- PRRT2 (proline rich transmembrane protein 2)
- SLC18A3 (solute carrier family 18 member A3)
- SLC25A1 (solute carrier family 25 member 1)
- SLC5A7 (solute carrier family 5 member 7)
- SNAP25 (synaptosome associated protein 25)
- SYNJ1 (synaptojanin 1)
- SYT2 (synaptotagmin 2)
- VAMP1 (vesicle associated membrane protein 1)

Gene set: Staring Gaze
Link: https://www.disgenet.org/browser/0/1/0/C3809827
